# Methionine and cysteine metabolism

Organism: Homo sapiens
Source: EHMN, ConsensusPathDB

Genes (78):
- ACY1 (aminoacylase 1)
- AHCY (adenosylhomocysteinase)
- ARCN1 (archain 1 coat protein complex I subunit delta)
- CARS2 (cysteinyl-tRNA synthetase 2, mitochondrial)
- CBS (cystathionine beta-synthase)
- CDO1 (cysteine dioxygenase type 1)
- COPA (coat protein complex I subunit alpha)
- COPB1 (coat protein complex I subunit beta 1)
- COPB2 (coat protein complex I subunit beta 2)
- COPE (coat protein complex I subunit epsilon)
- COPG1 (coat protein complex I subunit gamma 1)
- COPG2 (coat protein complex I subunit gamma 2)
- CP (ceruloplasmin)
- DNMT1 (DNA methyltransferase 1)
- DNMT3A (DNA methyltransferase 3 alpha)
- DNMT3B (DNA methyltransferase 3 beta)
- FTH1 (ferritin heavy chain 1)
- FTMT (ferritin mitochondrial)
- GAD2 (glutamate decarboxylase 2)
- GOT2 (glutamic-oxaloacetic transaminase 2)
- LOC102724560 (cystathionine beta-synthase like)
- MARS2 (methionyl-tRNA synthetase 2, mitochondrial)
- MAT2A (methionine adenosyltransferase 2A)
- MAT2B (methionine adenosyltransferase 2 non-catalytic beta subunit)
- MPST (mercaptopyruvate sulfurtransferase)
- MTFMT (mitochondrial methionyl-tRNA formyltransferase)
- NAGS (N-acetylglutamate synthase)
- NUP107 (nucleoporin 107)
- NUP133 (nucleoporin 133)
- NUP153 (nucleoporin 153)
- NUP155 (nucleoporin 155)
- NUP160 (nucleoporin 160)
- NUP188 (nucleoporin 188)
- NUP205 (nucleoporin 205)
- NUP210 (nucleoporin 210)
- NUP210L (nucleoporin 210 like)
- NUP214 (nucleoporin 214)
- NUP35 (nucleoporin 35)
- NUP37 (nucleoporin 37)
- NUP42 (nucleoporin 42)
- NUP43 (nucleoporin 43)
- NUP50 (nucleoporin 50)
- NUP54 (nucleoporin 54)
- NUP58 (nucleoporin 58)
- NUP62 (nucleoporin 62)
- NUP62CL (nucleoporin 62 C-terminal like)
- NUP85 (nucleoporin 85)
- NUP88 (nucleoporin 88)
- NUP93 (nucleoporin 93)
- NUP98 (nucleoporin 98 and 96 precursor)
- PPIG (peptidylprolyl isomerase G)
- RANBP2 (RAN binding protein 2)
- SLC13A1 (solute carrier family 13 member 1)
- SLC13A4 (solute carrier family 13 member 4)
- SLC1A4 (solute carrier family 1 member 4)
- SLC1A5 (solute carrier family 1 member 5)
- SLC25A10 (solute carrier family 25 member 10)
- SLC25A12 (solute carrier family 25 member 12)
- SLC25A13 (solute carrier family 25 member 13)
- SLC25A26 (solute carrier family 25 member 26)
- SLC26A1 (solute carrier family 26 member 1)
- SLC26A11 (solute carrier family 26 member 11)
- SLC26A2 (solute carrier family 26 member 2)
- SLC26A3 (solute carrier family 26 member 3)
- SLC26A6 (solute carrier family 26 member 6)
- SLC26A7 (solute carrier family 26 member 7)
- SLC26A8 (solute carrier family 26 member 8)
- SLC26A9 (solute carrier family 26 member 9)
- SLC35B2 (solute carrier family 35 member B2)
- SLC3A2 (solute carrier family 3 member 2)
- SLC43A2 (solute carrier family 43 member 2)
- SLC6A14 (solute carrier family 6 member 14)
- SLC7A10 (solute carrier family 7 member 10)
- SLC7A11 (solute carrier family 7 member 11)
- SLC7A8 (solute carrier family 7 member 8)
- SUOX (sulfite oxidase)
- TAT (tyrosine aminotransferase)
- TRDMT1 (tRNA aspartic acid methyltransferase 1)
